Organism: Homo sapiens
Source: Enrichr library lncHUB lncRNA Co-Expression
Set type: genes whose expression correlates most with the named gene across public RNA-seq samples
Resource: https://amp.pharm.mssm.edu/lnchub/

Genes (100):
CNN3, PCDHGB3, PCDHGA11, CERS1, NOVA1, PCDHGA10, APBA2, VXN, SLCO1C1, SEPTIN7, PCDHGA1, CASTOR3P, GDF1, LRRC4B, SFXN5, DCLK2, PCDHGB1, NACC2, TUBB2A, PCDHGB6, SYT11, SHISA4, CORO2B, RAB41, PCDHGA7,
GPM6A, NIM1K, BAALC, PCDHGA3, GPM6B, CTNND2, GFAP, SCHIP1, ADORA3, DPYSL2, GNA12, PCDHGA12, FMN2, PCDHGC4, PCDHGA4, FGF1, BMERB1, JAM2, SRGAP2C, FAM131B, DENND2A, MIR9-1HG, JAKMIP2, HEPN1, INKA2,
SNN, QKI, RFX4, CLIP3, PCDHGC5, FOXG1, SLC1A3, POU3F2, BEND6, PCDHGC3, PCDHGB7, HEPACAM, CACNG7, SRGAP2B, PCDHGA2, FYN, PMP2, ZCCHC24, RFTN2, SCRG1, CADM4, PCDHGA9, TUBB2B, DNAJC18, DENND5A,
TRIM9, BACE1, TSC22D4, PCDHGB4, GAP43, KIF1B, PNMA8C, PPP2R2B, ATP1B2, DTNA, PCDHGB2, PCDHGA8, CLIP2, MLC1, PCDHGA6, PCDHGB5, FEZ2, TTYH1, IQCJ-SCHIP1, PCDHGA5, TMIGD3, DPYSL5, FEZ1, GPR34, P2RY12

Gene set: LINC02798
